microRNA set: positive regulation of acute inflammatory response to non-antigenic stimulus (GO:0002879)
Species: Mus musculus
Database: miEAA, GO Annotations indirect mature

microRNAs (3):
mmu-miR-329-3p, mmu-miR-362-3p, mmu-miR-466q
